phototoxic dermatitis
Homo sapiens, Harmonizome dataset DISEASES Text-mining Gene-Disease Association Evidence Scores

Set type: disease
Association: gene-disease associations from automated text-mining of biomedical literature
Measurement: association by text-mining

Genes (7):
- LDHC (lactate dehydrogenase C)
- IL31RA (interleukin 31 receptor A)
- TRIM21 (tripartite motif containing 21)
- LDHA (lactate dehydrogenase A)
- C3 (complement C3)
- KNG1 (kininogen 1)
- ICAM1 (intercellular adhesion molecule 1)
